TLR4
Homo sapiens, miEAA, TransmiR Transcription factors precursor

microRNAs (2):
hsa-mir-187, hsa-mir-27a
